Organism: Homo sapiens
Source: Enrichr library PFOCR Pathways 2023
Set type: genes read from a pathway figure of a published paper
Resource: https://pfocr.wikipathways.org/

Genes (16):
SMAD4 SMAD5 SMAD1 MMP1 MMP9 COL2A1 MMP13 ACAN SMAD2 FGF2 ADAMTS5 MMP2 FGFR1 TGFBR2 MMP1A SMAD3

Set: PMC6121276 F2
Study: PMC6121276
